Disease: Bjornstad syndrome
Species: Mus musculus
Database: Alliance of Genome Resources disease annotations
Description: A syndrome that is characterized by early onset of hearing loss and hair loss due to pili torti, has material basis in homozygous or compound heterozygous mutation in the BCS1L gene on chromosome 2q35.
Identifier: DOID:0050677
Synonyms: BJS; deafness and pili torti, Bjornstad type; deafness-pili torti-hypogonadism syndrome; pili torti and nerve deafness; pili torti-deafness syndrome; pili torti-sensorineural hearing loss
Parent terms: is a autosomal recessive disease; is a sensorineural hearing loss; is a syndrome; is a hair disease; is a mitochondrial metabolism disease
Evidence codes: IEA electronic annotation

Associated genes (1):
- Bcs1l (BCS1 homolog, ubiquinol-cytochrome c reductase complex chaperone): implicated via orthology, IEA based on BCS1 (Sce), BCS1L (Hsa)
